# idiopathic scoliosis

Organism: Danio rerio
Source: Alliance of Genome Resources disease annotations
Evidence codes: IEA electronic annotation; TAS traceable author statement

A scoliosis with no known cause.

Associated genes (19):
- adgrg6 (adhesion G protein-coupled receptor G6): implicated via orthology, IEA based on Adgrg6 (Mmu)
- dnaaf1 (dynein axonemal assembly factor 1): implicated, TAS (zf3430) PMID:33251213
- dnah10 (dynein axonemal heavy chain 10): implicated, TAS PMID:34915022; TAS (ut28) PMID:34915022
- dpy19l1l (dpy-19-like 1, like (H. sapiens)): implicated, TAS PMID:40344050; TAS (zf4348) PMID:40344050
- katnb1 (katanin regulatory subunit B1): implicated, TAS (mh102) PMID:36105588
- kif6 (kinesin family member 6): implicated, TAS (gw329) PMID:25283277; TAS (gw327) PMID:25283277; TAS (gw326) PMID:25283277; 2 more
- kif7 (kinesin family member 7): implicated, TAS (co63) PMID:33382518; TAS (co63) PMID:37239418
- mbtps1 (membrane-bound transcription factor peptidase, site 1): implicated via orthology, IEA based on Mbtps1 (Mmu)
- odad3 (outer dynein arm docking complex subunit 3): implicated, TAS (ts272) PMID:32386528
- ppp2r3b (protein phosphatase 2, regulatory subunit B'', beta): implicated, TAS (u1001) PMID:37100808
- prmt5 (protein arginine methyltransferase 5): implicated via orthology, IEA based on Prmt5 (Mmu)
- ptk7a (protein tyrosine kinase 7a): implicated, TAS (hsc9) PMID:25182715; TAS (hsc9) PMID:27284198; TAS (hsc9) PMID:32386528; 2 more
- ptpn11a (protein tyrosine phosphatase non-receptor type 11a): implicated via orthology, IEA based on Ptpn11 (Mmu)
- runx3 (RUNX family transcription factor 3): implicated via orthology, IEA based on Runx3 (Mmu)
- slc39a8 (solute carrier family 39 member 8): implicated, TAS (stl583) PMID:30301978
- slc6a9 (solute carrier family 6 member 9): implicated, TAS (chk1) PMID:37962965 | implicated via orthology, IEA based on SLC6A9 (Hsa)
- sspo (SCO-spondin): implicated, TAS (stl300) PMID:32386529; TAS (stl297) PMID:32386529; TAS (ut24Tg) PMID:32386529; 1 more
- uts2r3 (urotensin-2 receptor 3): implicated, TAS (ouc2014) PMID:30420648
- zmynd10 (zinc finger, MYND-type containing 10): implicated, TAS (zf3431) PMID:33251213

Identifier: DOID:0060250
Parent terms: is a scoliosis
